Phenotype: third instar larval cuticle
Species: Drosophila melanogaster
Database: FlyBase phenotype annotations (phenotypic class, or the anatomical structure affected)
Description: Cuticle of the third instar larva.
Identifier: FBbt:00004986
Synonyms: final instar larval cuticle
Parent terms: is a embryonic/larval cuticle

Genes whose perturbation gives this phenotype (2):
- Nna1 (Nna1 carboxypeptidase): Nna1<PL90> PMID:20620870
- GckIII (Germinal centre kinase III): GckIII<wheezy-770> PMID:21750678
